microRNA set: mitotic spindle (GO:0072686)
Species: Mus musculus
Database: miEAA, GO Annotations indirect mature

microRNAs (162):
mmu-let-7b-5p mmu-miR-10a-5p mmu-miR-10b-5p mmu-miR-1192 mmu-miR-1195 mmu-miR-1199-5p mmu-miR-122-5p mmu-miR-124-3p mmu-miR-125a-5p mmu-miR-1264-3p mmu-miR-129-1-3p mmu-miR-129-2-3p mmu-miR-129-5p mmu-miR-133a-3p mmu-miR-136-5p mmu-miR-139-5p mmu-miR-140-5p mmu-miR-141-3p mmu-miR-145a-5p mmu-miR-149-5p mmu-miR-150-5p mmu-miR-151-5p mmu-miR-153-3p mmu-miR-15a-5p mmu-miR-17-5p
mmu-miR-181a-5p mmu-miR-186-5p mmu-miR-1896 mmu-miR-1897-5p mmu-miR-1906 mmu-miR-1933-3p mmu-miR-1954 mmu-miR-1964-5p mmu-miR-1971 mmu-miR-1981-5p mmu-miR-19a-3p mmu-miR-19b-3p mmu-miR-1a-3p mmu-miR-1b-5p mmu-miR-200a-3p mmu-miR-205-5p mmu-miR-214-3p mmu-miR-22-3p mmu-miR-223-3p mmu-miR-24-3p mmu-miR-27a-3p mmu-miR-27b-3p mmu-miR-290a-5p mmu-miR-292a-5p mmu-miR-297a-5p
mmu-miR-297b-3p mmu-miR-298-5p mmu-miR-301b-3p mmu-miR-3062-5p mmu-miR-3064-5p mmu-miR-3066-5p mmu-miR-3067-5p mmu-miR-3068-5p mmu-miR-3076-3p mmu-miR-3077-3p mmu-miR-3080-3p mmu-miR-3082-5p mmu-miR-3083-5p mmu-miR-3084-3p mmu-miR-3085-3p mmu-miR-3087-3p mmu-miR-3089-5p mmu-miR-3094-5p mmu-miR-3099-3p mmu-miR-30e-5p mmu-miR-3100-3p mmu-miR-3100-5p mmu-miR-3105-3p mmu-miR-3105-5p mmu-miR-3106-5p
mmu-miR-3110-5p mmu-miR-3113-5p mmu-miR-320-3p mmu-miR-324-3p mmu-miR-328-3p mmu-miR-329-3p mmu-miR-330-5p mmu-miR-331-3p mmu-miR-335-3p mmu-miR-339-5p mmu-miR-340-5p mmu-miR-3470a mmu-miR-3470b mmu-miR-3473b mmu-miR-3473c mmu-miR-3473d mmu-miR-3475-3p mmu-miR-34b-5p mmu-miR-3572-3p mmu-miR-362-3p mmu-miR-363-5p mmu-miR-374b-5p mmu-miR-377-3p mmu-miR-384-3p mmu-miR-3971
mmu-miR-425-5p mmu-miR-434-3p mmu-miR-451a mmu-miR-453 mmu-miR-466a-3p mmu-miR-466b-3p mmu-miR-466c-3p mmu-miR-466d-3p mmu-miR-466e-3p mmu-miR-466f-3p mmu-miR-466g mmu-miR-466i-3p mmu-miR-466l-3p mmu-miR-466m-3p mmu-miR-466n-3p mmu-miR-466o-3p mmu-miR-466p-3p mmu-miR-467f mmu-miR-467g mmu-miR-489-3p mmu-miR-495-3p mmu-miR-509-5p mmu-miR-5098 mmu-miR-5101 mmu-miR-5110
mmu-miR-5114 mmu-miR-5116 mmu-miR-5125 mmu-miR-5127 mmu-miR-5133 mmu-miR-5135 mmu-miR-539-5p mmu-miR-541-5p mmu-miR-546 mmu-miR-547-3p mmu-miR-590-3p mmu-miR-664-3p mmu-miR-665-3p mmu-miR-669f-3p mmu-miR-669m-3p mmu-miR-669n mmu-miR-673-5p mmu-miR-674-5p mmu-miR-677-5p mmu-miR-692 mmu-miR-694 mmu-miR-695 mmu-miR-703 mmu-miR-706 mmu-miR-709
mmu-miR-742-3p mmu-miR-758-3p mmu-miR-759 mmu-miR-761 mmu-miR-7b-5p mmu-miR-804 mmu-miR-876-3p mmu-miR-876-5p mmu-miR-878-3p mmu-miR-883a-3p mmu-miR-883b-3p mmu-miR-9-5p
